acidification level defective
Caenorhabditis elegans, WormBase phenotype annotations

Animals are unable to acidify compartments to the same level as that observed in control animals given the same stimulus.

Identifier: WBPhenotype:0001640
Parent terms: is a coelomic system physiology variant

Genes whose perturbation gives this phenotype (8):
- pept-1 (Peptide transporter family 1): (RNAi) WBPaper00006186
- mir-240 (ncRNA): (allele) WBPaper00041724
- unc-108 (Ras-related protein Rab-2): (allele) WBPaper00031470
- mir-8203 (ncRNA): (allele) WBPaper00041724
- mir-786 (ncRNA): (allele) WBPaper00041724
- vha-8 (V-type proton ATPase subunit E): (RNAi) WBPaper00027625
- pbo-4 (Na(+)/H(+) exchanger protein 7): (allele) WBPaper00031426
- pbo-1 (EF-hand domain-containing protein): (allele) WBPaper00059068
